Organism: Homo sapiens
Source: miEAA, NPInter mature

microRNAs (10):
- hsa-miR-148a-3p
- hsa-miR-148b-3p
- hsa-miR-2114-3p
- hsa-miR-34a-3p
- hsa-miR-34c-3p
- hsa-miR-449a
- hsa-miR-449b-3p
- hsa-miR-486-3p
- hsa-miR-637
- hsa-miR-769-3p

microRNA set: GTF2F1
